# TG(20:3n6/20:5(5Z,8Z,11Z,14Z,17Z)/o-18:0)

Organism: Homo sapiens
Source: Harmonizome dataset HMDB Metabolites of Enzymes
Set type: metabolite
Association: protein-metabolite associations by manual literature curation
Measurement: association by literature curation

Genes (34):
LIPG PNPLA3 APOB LIPC PNLIP DGAT2 LPL PLB1 MTTP CD36 CEL LIPF LIPE SLC27A1 CPT1A APOA4 APOA1 CETP DGAT1 APOA5 MOGAT3 APOC3 APOE MOGAT2 PNPLA4
LIPA MGLL MOGAT1 PNLIPRP2 PNLIPRP1 CES1 CPT1B P4HB CPT2

Link: http://www.hmdb.ca/metabolites/HMDB53976
